decreased cell death
Mus musculus (genes given as human orthologs), Harmonizome dataset MPO Gene-Phenotype Associations

decreased occurrence of the cessation of function at the cellular level (Mammalian Phenotype Ontology, MP_0012555)

Link: http://www.informatics.jax.org/searches/Phat.cgi?id=MP:0012555
Set type: phenotype
Association: gene-phenotype associations from phenotyping studies of knockout mice
Measurement: association by various assays depending on phenotype

Genes (174):
BAX, BAG6, NTF4, CDK6, LRP5, CD247, CASP3, MAP2K6, DFFA, HIPK2, MAPK8IP1, BNIP3, JUN, SPOUT1, TLR4, TAF4, TRADD, SLC6A3, NR3C1, CAMK2G, MEFV, UCP2, BIRC3, TNFRSF1A, MAGED1,
MAP3K6, ERO1A, EGLN3, DUSP4, PLA2G4A, MUTYH, PRF1, REL, CD44, ITGAM, MDM4, CDX2, MAOB, PARP1, PIK3CA, HAVCR2, RB1, FADD, BID, SRR, BACH1, MAP3K12, ETS1, MAP2K3, KLF13,
PAWR, PANX1, PTPN6, MAPK10, CTSB, CCL13, LCN2, MUC2, BUB1, FASLG, PACS2, DAPK1, RASSF5, SPP1, BMF, PERP, PPP1R9B, WDR83, TNFRSF1B, MAPK9, RASD1, TICAM1, CEBPB, TNFRSF25, AIFM1,
MMP9, DNM1L, CCDC86, CHEK2, FGF8, MAPKAPK2, SMAD3, MAPK8, FAF1, NOX4, TP53, GLIPR1, CYP11A1, STEAP3, FAS, NDRG1, GPR37, SPPL2A, CAMK2D, S1PR2, MDM2, HIF1A, MTOR, BCL2L11, SNCG,
CASP12, DEF6, RNASEL, PTGS2, CASP4, THBS2, INPP5D, BBC3, GLRX, APAF1, TP63, PRKCQ, E2F1, EEF1E1, IFNG, PDGFRB, FCGR2B, CD274, GZMB, RET, UNC5A, FAH, UBE2K, PRKCE, DNASE1,
CXCR4, CASP7, NOA1, RAPGEF3, CCN1, NGFR, NCOA3, TRIM27, HRK, SH3GLB1, DDIT3, TREX2, DAP3, STAT1, OTUD7B, PLG, STIM2, PKN1, SOSTDC1, MAPT, AGTR2, GRIN1, TMEM109, CASP9, THBS1,
H2BC11, TNF, NOS1, BCL2L12, SNCA, IRF3, PTPN22, SIM1, SURF1, PTPN11, CNBP, FOXO3, GRM2, CASP6, TRPC5, AGER, RHOH, SARM1, DTX1, TGFB3, DCC, TLR2, ENDOG, PRKDC
